microRNA set: 5'-(N(7)-methyl 5'-triphosphoguanosine)-[mRNA] diphosphatase activity (GO:0140932)
Species: Homo sapiens
Database: miEAA, GO Annotations indirect mature

microRNAs (25):
hsa-miR-1227-3p hsa-miR-1827 hsa-miR-1910-3p hsa-miR-193b-3p hsa-miR-2467-3p hsa-miR-3174 hsa-miR-34b-3p hsa-miR-3612 hsa-miR-3614-5p hsa-miR-377-5p hsa-miR-4252 hsa-miR-4257 hsa-miR-455-3p hsa-miR-4695-5p hsa-miR-4785 hsa-miR-5186 hsa-miR-550b-2-5p hsa-miR-6086 hsa-miR-6499-3p hsa-miR-650 hsa-miR-6500-3p hsa-miR-6511a-5p hsa-miR-6516-5p hsa-miR-665 hsa-miR-6840-3p
